# glutathione biosynthetic process

Organism: Candida tropicalis MYA-3404
Source: Gene Ontology annotations
Aspect: biological process
Evidence codes: IEA electronic annotation

The chemical reactions and pathways resulting in the formation of glutathione, the tripeptide glutamylcysteinylglycine, which acts as a coenzyme for some enzymes and as an antioxidant in the protection of sulfhydryl groups in enzymes and other proteins.

Genes annotated directly (3):
- GCS1 (glutamate--cysteine ligase): acts upstream of or within, IEA
- GLO2 (hydroxyacylglutathione hydrolase): acts upstream of or within, IEA
- GSH2 (glutathione synthase): acts upstream of or within, IEA

Identifier: GO:0006750
Synonyms: glutathione anabolism; glutathione biosynthesis; glutathione formation; glutathione synthesis
Parent terms: is a glutathione metabolic process; is a nonribosomal peptide biosynthetic process; is a modified amino acid biosynthetic process; is a sulfur compound biosynthetic process
